Organism: Homo sapiens
Source: ChEA3 tissue library, innate immunity
Content: genes co-expressed with the factor in samples of this tissue

Co-expressed genes (300):
COXFA4P2, RP11-1112G13.3, RP11-274B21.5, AC017081.2, FKBP1AP3, SEPTIN14P17, GJB3, RP11-190A12.7, ETDB, CTD-2528L19.4, CTD-2266L18.1, CTB-78O21.1, AC005740.4, RP11-71H17.1, ST13P12, RP1-200G19.1, SEMG1, NPBWR1, LINC00328-2P, RPL36AP10, KRT12, ZNF37CP, RP11-27M5.1, STX19, CDH12P4,
CDH12P1, CDH12P3, RP11-974F13, CTD-2224J9.4, RLN1, RP13-766D20.1, Z83313.1, AC009963.3, RP1-224A6.8, DPPA5P4, RP5-882O7.1, GJB5, HNRNPA1P24, RP13-210D15.4, C9orf57, OR7E37P, OR6K5P, RP11-17P16.2, CETN4P, ADH5P3, RP11-1072N2.2, CASP3P1, ALDOB, DNAJB1P1, ZNF285BP,
TEX56P, ADAM21, FSCN2, RP11-397J20.1, RP11-728K20.1, RAB28P5, COX6A1P3, GPR153, CCL27, CTC-398G3.6, ESPNP, CDCA4P1, CFAP141, SLC25A24P2, SNX18P1Y, RGS9BP, FZD8, AC073325.2, AC012065.5, RPL13P4, RP11-562I5.1, SGK2, GOLGA6L17P, PRR20FP, PRAMEF30P,
AL139333.1, RP11-182N22.7, MPRIPP1, CCIN, CASTOR2, RP11-568G11.4, C16orf96, KRT17P2, CHRM4, RP11-267C16.2, C2CD4C, CTD-2010I16.1, RP11-152F13.13, CTD-2331H12.5, AC092628.3, NDUFA5P5, OR6C4, RP11-455J15.1, GTF2IP9, PDCL3P4, KRT6A, AKR1B1P1, ZNF90P2, SYTL5, RLIMP2,
AC093724.2, KRT17P1, CPNE4, RP11-436P7.1, EIF4EBP2, IL36B, CTD-2550O8.5, PTPRR, C10orf120, RANP4, FIGNL2, OR6C2, SNRPCP14, HTR2C, CCDC188, ING1, P2RY1, BMS1P13, LCE3E, RPS24P14, AC062016.3, AC073135.7, SEPTIN14P13, SEPTIN14P3, SEPT14P9,
ELN, SPX, SH3BP4, TPPP, GEMIN2P1, HES5, RPL5P28, ESPN, BTBD17, CHRNA4, FBXW10B, PNLIPRP3, SLC17A2, C1QTNF3, CTD-2012J19.2, OR6K3, MAL2, OLFM3, AC138969.4, NPY5R, MUC5AC, TDRP, MYL1, CRYAB, MOCS2,
HOXD1, PRDX2P4, PLXNA4, RP11-474D14.2, ADAD1P2, AGPAT5, ISCA1P1, DSCAM, ARHGEF7, SMIM10L2B, ITGA7, RP11-378I6.3, ADGRL4, ZNF334, PCDH8, UNCX, HES6, TSNAXIP1, SFTPA1, SPOCK2, MORN5, SEMA6C, FAM81B, KRT18P64, VTCN1,
MMRN1, KLHL29, C21orf140, AL662852.1, AL929561.1, BX248413.1, CR388407.1, CR547123.1, CR933783.1, RP11-61F5.1, CRABP1, RTF1, ZSCAN12P1, RPSAP13, AMBP, BMS1P10, HMCN1, PPP1R15A, TMSB15A, EFNB1, CENPV, CNGA4, IL1RAPL1, KBTBD11-OT1, TUBB3,
IMPG1, ECEL1, UCHL1, AMACR, OR5D13, CRIP2, RAB11FIP3, RP11-537E18.1, INPP4A, KCND2, CELF6, B3GALT2, XRCC6P1, PNMA1, CTNNA3, CNNM4, LRRC20, DNALI1, IGLON5, SALL3, PCDHGC4, TUSC3, HNRNPA3P6, NEUROG1, PDXP,
CADM4, CFAP126, ABCD3, YPEL1, CIRBP, OR11H5P, GNG3, VSTM2A, AMOTL1, FSTL5, C2orf80, CCDC121, ATAT1, RALGPS1, PKD1, SIPA1L2, GABRQ, BEX2, ETV1, KCNIP4, BMP5, DVL2, CFAP95, RP11-1212A22.4, ASCL1,
CAPN6, MOXD1, PLAAT3, ROBO3, TSEN15P3, DHX9P1, TCEAL5, RNF20, NWD2, SIN3B, NPAS4, MINAR1, THSD7B, PCDHGB3, GNA11, FLNC, HMGN1P33, SNX7, MYO16, GULP1, VIP, GPSM2, RBM6, IDS, VASN,
PAQR3, SIGLEC6, LZTS1, ATAD1, MLF1, TAC1, DYNLL2, CCDC112, SEPTIN11, GTF2IP1, CIMAP3, TTLL1, THEM7P, RHOXF1, PCDH17, SLC4A3, SLITRK1, TSPAN18, CETN2, HSPA8P13, RHOBTB3, MMP16, TMEFF2, KLF12, PTPRM

Transcription factor: HES3 (hes family bHLH transcription factor 3)
